# rno-miR-219b

Organism: Rattus norvegicus
Source: miRDB v6.0
Method: targets predicted by MirTarget, scored from 50 to 100; a score above 80 is most likely real

Predicted targets, score 80 to 90 (15):
Arc, Cdh11, Chac1, Creld2, Dimt1, Lmo4, Mnda, R3hdm1, Rbbp7, Scn9a, Scp2, Serpinh1, Tmpo, Vezf1, Zfp608

Predicted targets, score 90 to 100 (2):
- Ccdc25 (coiled-coil domain containing 25)
- Nup205 (nucleoporin 205)
